NCI-H28
Homo sapiens, Harmonizome dataset Sanger Dependency Map Cancer Cell Line Proteomics

cell line derived from Mesothelioma Metastasis (Cell Model Passports, SIDM00720)

Link: https://cellmodelpassports.sanger.ac.uk/passports/SIDM00720
Set type: cell line
Association: gene-cell line associations by differential expression of genes across cell lines
Measurement: protein expression by mass spectrometry

Higher abundance (99):
AASS, ABCC4, AKAP12, AMIGO2, ANKZF1, ANXA4, APOL2, ARHGAP29, ARL4C, ARL6IP5, ASPM, CA12, CDC123, CDC27, CEP55, CIAO1, COL12A1, COPS7A, CRYZ, DNM2, DNM3, DOCK2, EFCAB5, ENDOG, FAM162A,
FARP1, FMNL2, G6PD, GBE1, GCLM, GDAP2, GLS, GLS2, GNA13, GPC1, GPRC5C, GTF3C3, HMOX1, IQGAP2, ISCA1, ITGB3, ITM2B, KPNA6, LOC101928860, MACF1, MAP4, MPG, MYO1E, NCS1, NLN,
NOTCH1, NRAS, NRCAM, NUBPL, NUP43, OSBPL10, OSBPL9, P4HA1, PALS2, PARD3, PDCL, PEX6, PFKP, PIP4K2A, POR, PPP1CB, PRC1, PSAP, PTAR1, PTGR1, PTPRJ, PWP1, QSER1, RASAL2, RBPMS,
RFFL, RIF1, RNF149, SERINC1, SLC2A1, SLC35F6, SLC7A1, SPAG9, SPATS2L, SQSTM1, SRXN1, SVIL, TEX264, TKT, TMF1, TRIOBP, TRIP12, TRNT1, TXNDC9, UGDH, UNC119B, USP19, USP8, UXS1

Lower abundance (95):
STAT3, PRRC2A, MTERF3, NOAZFP, LLGL1, CEP76, RSRC1, RNGTT, MICAL3, PIP5K1A, PI4K2B, CCNA2, GAA, CAAP1, PLEKHG3, PTRH1, CBR3, SDR39U1, SRSF2, FKBP5, VPS37C, TENM3, CDK11B, NUCB2, MAN2B1,
IMMP2L, L2HGDH, FYTTD1, ALDH5A1, TIMM21, PLEKHF2, PTGR3, LZIC, RAB33B, URI1, GLCCI1, LOC105369341, ACOT8, SLN, ALDH4A1, FOXP1, MSL1, NDUFC2, CCDC97, EFCAB14, COL19A1, PRKAG1, SDF2, KDM4A, SIPA1L3,
PAPSS2, NAB2, CLN6, FRA1D, PPT1, TRMT5, CDCA2, FBXO22, NT5C3A, HMGN2, ALKBH5, NSD1, MTIF3, FBXL20, SKA2, CNTNAP1, DNAJB2, NAGA, PRKACB, MSRB2, OSTC, CASP8AP2, SH3RF1, CDK13, HELZ2,
ARPIN, EXD2, DDX59, PPP2R5A, TMEM201, CENPC, SRBD1, VAV2, HEXA, PREX1, SLC9A6, PABPN1, HNRNPUL2, DHRS7B, AKR7A2, KPNA1, CLDN12, WDR54, CBR1, ZNF512B
